regulation of atrial cardiac muscle cell membrane depolarization
Bos taurus, Gene Ontology annotations

Any process that modulates the establishment or extent of a membrane potential in the depolarizing direction away from the resting potential in an atrial cardiomyocyte.

Identifier: GO:0060371
Synonyms: regulation of atrial cardiac muscle cell depolarization; regulation of atrial cardiomyocyte membrane depolarization
Parent terms: is a regulation of membrane depolarization
Aspect: biological process
Evidence codes: IBA biological aspect of ancestor; IEA electronic annotation

Genes annotated directly (1):
- SCN10A (sodium voltage-gated channel alpha subunit 10): involved in, IBA; IEA

Genes annotated directly: involved in, IEA (5):
SCN2B, FHL1, SCN3B, GJA5, SCN5A
